TMEM115 (Homo sapiens): relations recorded in curated interaction databases

TMEM115 interacts with ADGRG2 (HPRD) [PMID 15174051]; ADRA1B (HPRD) [PMID 15174051]; AGA (HPRD) [PMID 15174051]; AHSG (HPRD) [PMID 15174051]; ALB (HPRD) [PMID 15174051]; AMPD3 (HPRD) [PMID 15174051]; AP1M1 (HPRD) [PMID 15174051]; AP4E1 (HPRD) [PMID 15174051]; APOA1 (HPRD) [PMID 15174051]; APOA2 (HPRD) [PMID 15174051]; APOA4 (HPRD) [PMID 15174051]; APOC1 (HPRD) [PMID 15174051]; APOC2 (HPRD) [PMID 15174051]; APOC3 (HPRD) [PMID 15174051]; APOE (HPRD) [PMID 15174051]; AQP6 (IntAct/BioGRID) [PMID 32296183]; ASPG (IntAct/BioGRID) [PMID 32296183]; ATM (HPRD) [PMID 15174051]; B3GAT1 (BioGRID) [PMID 34079125]; BBC3 (HPRD) [PMID 15174051]; BSCL2 (BioGRID) [PMID 33961781]; CABLES1 (HPRD) [PMID 15174051]; CAMTA1 (HPRD) [PMID 15174051]; CDC45 (HPRD) [PMID 15174051]; CDCP1 (HPRD) [PMID 15174051].
TMEM115 interacts with CEP44 (HPRD) [PMID 15174051]; CFB (HPRD) [PMID 15174051]; CFD (HPRD) [PMID 15174051]; CFH (HPRD) [PMID 15174051]; CHKB (HPRD) [PMID 15174051]; CLCA2 (HPRD) [PMID 15174051]; CNOT1 (HPRD) [PMID 15174051]; CRB1 (HPRD) [PMID 15174051]; CREB3 (IntAct/BioGRID) [PMID 21516116, 31515488]; CROT (HPRD) [PMID 15174051]; CST3 (HPRD) [PMID 15174051]; CTSL (HPRD) [PMID 15174051]; CYB5R3 (IntAct/BioGRID) [PMID 32296183]; DCD (HPRD) [PMID 15174051]; DERL1 (HPRD) [PMID 15174051]; DGKG (HPRD) [PMID 15174051]; DICER1 (HPRD) [PMID 15174051]; DMD (HPRD) [PMID 15174051]; EBAG9 (BioGRID) [PMID 34079125]; ELOVL5 (BioGRID) [PMID 34079125]; ERGIC2 (BioGRID) [PMID 34079125]; F2 (HPRD) [PMID 15174051]; F7 (HPRD) [PMID 15174051]; FGA (HPRD) [PMID 15174051]; FN1 (HPRD) [PMID 15174051].
TMEM115 interacts with GABBR1 (HPRD) [PMID 15174051]; GARIN5B (HPRD) [PMID 15174051]; GCN1 (HPRD) [PMID 15174051]; GFAP (HPRD) [PMID 15174051]; GJA1 (BioGRID) [PMID 34079125]; GJC2 (HPRD) [PMID 15174051]; GJD3 (BioGRID) [PMID 34079125]; GRAP2 (HPRD) [PMID 15174051]; GSN (HPRD) [PMID 15174051]; HNF4A (BIND) [PMID 14988562]; HP (HPRD) [PMID 15174051]; HPX (HPRD) [PMID 15174051]; HRAS (IntAct) [PMID 30194290]; HSD3B7 (BioGRID) [PMID 34079125]; HTATIP2 (IntAct/BioGRID) [PMID 32296183]; HTT (IntAct) [PMID 32814053]; IGDCC4 (HPRD) [PMID 15174051]; IGHG1 (HPRD) [PMID 15174051]; IGKC (HPRD) [PMID 15174051]; ITGA2 (HPRD) [PMID 15174051]; ITGB5 (HPRD) [PMID 15174051]; ITIH1 (HPRD) [PMID 15174051]; JARID2 (HPRD) [PMID 15174051]; KCNMA1 (HPRD) [PMID 15174051]; KLK3 (HPRD) [PMID 15174051].
TMEM115 interacts with KRAS (IntAct/BioGRID) [PMID 30194290]; KRT1 (HPRD) [PMID 15174051]; KRT10 (HPRD) [PMID 15174051]; KRT13 (HPRD) [PMID 15174051]; KRT14 (HPRD) [PMID 15174051]; KRT16 (HPRD) [PMID 15174051]; KRT5 (HPRD) [PMID 15174051]; KRT6A (HPRD) [PMID 15174051]; KRT6B (HPRD) [PMID 15174051]; KRT9 (HPRD) [PMID 15174051]; LAMP2 (IntAct) [PMID 32814053]; LAT (HPRD) [PMID 15174051]; LDB3 (HPRD) [PMID 15174051]; LEO1 (BioGRID) [PMID 35831314]; LMBR1L (BioGRID) [PMID 31073040]; MANBAL (IntAct/BioGRID) [PMID 32296183]; MIA2 (HPRD) [PMID 15174051]; MRPL32 (BioGRID) [PMID 35831314]; MRPS33 (BioGRID) [PMID 35831314]; MYL4 (HPRD) [PMID 15174051]; NCOA3 (HPRD) [PMID 15174051]; NLRC4 (HPRD) [PMID 15174051]; NPHS1 (HPRD) [PMID 15174051]; NRAS (IntAct/BioGRID) [PMID 30194290]; NUP155 (BioGRID) [PMID 34079125].
TMEM115 interacts with OBSL1 (HPRD) [PMID 15174051]; OR2T6 (HPRD) [PMID 15174051]; OR3A2 (HPRD) [PMID 15174051]; OR8D2 (HPRD) [PMID 15174051]; OTULINL (BioGRID) [PMID 31056421]; PALB2 (HPRD) [PMID 15174051]; PCDH1 (HPRD) [PMID 15174051]; PCED1B (HPRD) [PMID 15174051]; PDE4B (HPRD) [PMID 15174051]; PDZRN4 (HPRD) [PMID 15174051]; PEG3 (HPRD) [PMID 15174051]; PF4V1 (HPRD) [PMID 15174051]; PLA2G4F (HPRD) [PMID 15174051]; PLAG1 (HPRD) [PMID 15174051]; POU6F2 (HPRD) [PMID 15174051]; PPBP (HPRD) [PMID 15174051]; PRG4 (HPRD) [PMID 15174051]; PRSS3 (HPRD) [PMID 15174051]; PTTG1IP (BioGRID) [PMID 35831314]; QTRT2 (HPRD) [PMID 15174051]; RAB11A (BioGRID) [PMID 34079125]; RAB4A (BioGRID) [PMID 34079125]; RABAC1 (IntAct/BioGRID) [PMID 32296183]; RANBP2 (HPRD) [PMID 15174051]; RANBP3 (HPRD) [PMID 15174051].
TMEM115 interacts with RESF1 (HPRD) [PMID 15174051]; RLF (HPRD) [PMID 15174051]; RNPS1 (BioGRID) [PMID 35831314]; RPL27 (BioGRID) [PMID 35831314]; RYR2 (HPRD) [PMID 15174051]; SACM1L (BioGRID) [PMID 35271311]; SACS (HPRD) [PMID 15174051]; SAR1B (BioGRID) [PMID 35844135]; SCAF1 (HPRD) [PMID 15174051]; SCN3B (IntAct/BioGRID) [PMID 28514442]; SCN5A (HPRD) [PMID 15174051]; SEC61B (HPRD) [PMID 15174051]; SEMA6C (HPRD) [PMID 15174051]; SERPING1 (HPRD) [PMID 15174051]; SETX (HPRD) [PMID 15174051]; SGO2 (HPRD) [PMID 15174051]; SH3BP5 (HPRD) [PMID 15174051]; SH3GLB1 (IntAct) [PMID 32814053]; SLA2 (HPRD) [PMID 15174051]; SLC1A5 (HPRD) [PMID 15174051]; SLC22A16 (BioGRID) [PMID 33961781]; SLC22A4 (BioGRID) [PMID 33961781]; SLC22A9 (IntAct/BioGRID) [PMID 28514442, 33961781]; SLC25A13 (HPRD) [PMID 15174051]; SLC35F6 (HPRD) [PMID 16169070].
TMEM115 interacts with SLC9A8 (HPRD) [PMID 15174051]; SORBS3 (HPRD) [PMID 15174051]; SPAST (HPRD) [PMID 15174051]; SPATA31A7 (HPRD) [PMID 15174051]; ST13 (HPRD) [PMID 15174051]; STX6 (BioGRID) [PMID 34079125]; SYNE4 (IntAct/BioGRID) [PMID 25416956]; THRAP3 (HPRD) [PMID 15174051]; TIAM1 (HPRD) [PMID 15174051]; TLCD4 (IntAct/BioGRID) [PMID 32296183]; TLN2 (HPRD) [PMID 15174051]; TMED8 (IntAct/BioGRID) [PMID 32296183]; TMEM17 (IntAct/BioGRID) [PMID 26638075]; TMEM216 (IntAct/BioGRID) [PMID 26638075]; TMEM41B (BioGRID) [PMID 30352685]; TMT1A (BioGRID) [PMID 34079125]; TMX2 (IntAct/BioGRID) [PMID 32296183]; TRAPPC11 (HPRD) [PMID 15174051]; TSC22D1 (HPRD) [PMID 15174051]; TTN (HPRD) [PMID 15174051]; TTPAL (HPRD) [PMID 15174051]; TTR (HPRD) [PMID 15174051]; TTYH1 (BioGRID) [PMID 33961781]; YIPF5 (BioGRID) [PMID 35271311]; ZDHHC17 (IntAct/BioGRID) [PMID 24705354].
TMEM115 interacts with ZFPL1 (BioGRID) [PMID 34079125]; ZNF232 (HPRD) [PMID 15174051]; ZNF292 (HPRD) [PMID 15174051].